Disease: hepatic venoocclusive disease with immunodeficiency
Species: Homo sapiens
Database: Rat Genome Database disease ontology annotations
Description: A syndrome characterized by severe hypogammaglobulinemia, combined T and B cell immunodeficiency, absent lymph node germinal centers, absent tissue plasma cells, hepatic vascular occlusion, and fibrosis that has material basis in homozygous or compound heterozygous mutation in the SP110 gene on chromosome 2q37.1.
Identifier: DOID:0112254
Synonyms: Familial Veno-Occlusive Disease with Immunodeficiency; hepatic veno-occlusive disease-immunodeficiency syndrome; Hepatic Veno-Occlusive Disease with Immunodeficiency; Veno-Occlusive Disease and Immunodeficiency Syndrome; VODI
Parent terms: is a autosomal recessive disease; is a hepatic veno-occlusive disease; is a primary immunodeficiency disease
Evidence codes: EXP inferred from experiment; IAGP association of genotype and phenotype

Genes annotated directly (1):
- SP110 (SP110 nuclear body protein): EXP from CTD; IAGP from ClinVar; IAGP from OMIM; 6 more
